Organism: Homo sapiens
Source: DGIdb

Targets (6):
- ALDH1A1 (aldehyde dehydrogenase 1 family member A1): DTC
- HPGD (15-hydroxyprostaglandin dehydrogenase): DTC
- EHMT2 (euchromatic histone lysine methyltransferase 2): DTC
- PLK1 (polo like kinase 1): DTC
- MAPK1 (mitogen-activated protein kinase 1): DTC
- BAZ2B (bromodomain adjacent to zinc finger domain 2B): DTC

Compound: GNF-PF-4945
